Factor: MEOX2 (mesenchyme homeobox 2)
Species: Homo sapiens
Database: GTRD 20.06
Method: at least one ChIP-seq meta-cluster of the factor in the promoter, -1000 to +100 bp from the transcription start site

Bound genes (2):
- RPL36P6 (ribosomal protein L36 pseudogene 6)
- SELENOW (selenoprotein W)
